Organism: Homo sapiens
Source: Enrichr library Rare Diseases AutoRIF Gene Lists
Set type: genes associated with a disease
Resource: https://amp.pharm.mssm.edu/geneshot/

Genes (45):
ABCA1 ACD ATF3 BAD BRAF C3 CD34 CD4 CD44 CHIA DST ECE1 EPX FOXP3 GALE GSR IL13 IL2RA IL31 IL31RA ITCH KCP KIN LEPR LPP
MAL METRNL NGF NGFR NOTO PALM PCNA PGP POMC SCN9A SEMA3A STAT1 STAT3 STAT6 TARS1 TCF3 TNF TNFSF12 TRPV1 VIP

Set: Prurigo nodularis
